Repulsive guidance molecule A (RGMA)
Therapeutic Target Database, clinical trial target

Gene: RGMA
Synonyms: RGM domain family member A
Class: Repulsive guidance molecule (RGM) family
Function: Member of the repulsive guidance molecule (RGM) family that performs several functions in the developing and adult nervous system. Regulates cephalic neural tube closure, inhibits neurite outgrowth and cortical neuron branching, and the formation of mature synapses. Binding to its receptor NEO1/neogenin induces activation of RHOA-ROCK1/Rho-kinase signaling pathway through UNC5B-ARHGEF12/LARG-PTK2/FAK1 cascade, leading to collapse of the neuronal growth cone and neurite outgrowth inhibition. Furthermore, RGMA binding to NEO1/neogenin leads to HRAS inactivation by influencing HRAS-PTK2/FAK1-AKT1 pathway. It also functions as a bone morphogenetic protein (BMP) coreceptor that may signal through SMAD1, SMAD5, and SMAD8.

Drugs by highest clinical status
Phase 2: Elezanumab (inhibitor)
